rRNA (cytosine-C5-)-methyltransferase activity
Canis lupus familiaris, Gene Ontology annotations

Catalysis of the transfer of a methyl group from S-adenosyl-L-methionine to cytosine to form 5-methylcytosine in small subunit ribosomal RNA.

Identifier: GO:0009383
Parent terms: is a C-methyltransferase activity; is a rRNA (cytosine) methyltransferase activity
Aspect: molecular function
Evidence codes: IBA biological aspect of ancestor; IEA electronic annotation

Genes annotated directly (4):
- NOP2 (NOP2 nucleolar protein): enables, IBA; IEA
- NSUN2 (NOP2/Sun RNA methyltransferase 2): enables, IBA
- NSUN5 (NOP2/Sun RNA methyltransferase 5): enables, IBA; IEA
- NSUN6 (NOP2/Sun RNA methyltransferase 6): enables, IBA
